# LIMK2

Organism: Homo sapiens
Source: Harmonizome dataset PhosphoSitePlus Substrates of Kinases
Set type: kinase
Association: substrate-kinase associations from low-throughput or high-throughput phosphoproteomics data
Measurement: association by data aggregation

LIM domain kinase 2. There are approximately 40 known eukaryotic LIM proteins, so named for the LIM domains they contain. LIM domains are highly conserved cysteine-rich structures containing 2 zinc fingers. Although zinc fingers usually function by binding to DNA or RNA, the LIM motif probably mediates protein-protein interactions. LIM kinase-1 and LIM kinase-2 belong to a small subfamily with a unique combination of 2 N-terminal LIM motifs and a C-terminal protein kinase domain. The protein encoded by this gene is phosphorylated and activated by ROCK, a downstream effector of Rho, and the encoded protein, in turn, phosphorylates cofilin, inhibiting its actin-depolymerizing activity. It is thought that this pathway contributes to Rho-induced reorganization of the actin cytoskeleton. At least three transcript variants encoding different isoforms have been found for this gene. [provided by RefSeq, Jul 2008] (NCBI Entrez Gene Database, 3985)

Genes (2):
CFL1, DSTN

Link: http://www.ncbi.nlm.nih.gov/gene/3985
